Positive Regulation of Extracellular Matrix Organization (GO:1903055)
Homo sapiens, Enrichr library GO Biological Process 2026

Set type: genes annotated to a Gene Ontology biological process
Resource: http://www.geneontology.org/

Genes (26):
- AGT (angiotensinogen)
- BMP2 (bone morphogenetic protein 2)
- CARMIL2 (capping protein regulator and myosin 1 linker 2)
- CLASP1 (cytoplasmic linker associated protein 1)
- CLASP2 (cytoplasmic linker associated protein 2)
- COLGALT1 (collagen beta(1-O)galactosyltransferase 1)
- DDR2 (discoidin domain receptor tyrosine kinase 2)
- EFEMP2 (EGF-like fibulin extracellular matrix protein 2)
- EMILIN1 (elastin microfibril interfacer 1)
- FSCN1 (fascin actin-bundling protein 1)
- HPSE (heparanase)
- IER3IP1 (immediate early response 3 interacting protein 1)
- IL6 (interleukin 6)
- MELTF (melanotransferrin)
- PDPN (podoplanin)
- PLAU (plasminogen activator, urokinase)
- PLAUR (plasminogen activator, urokinase receptor)
- RB1 (RB transcriptional corepressor 1)
- RGCC (regulator of cell cycle)
- RUNX1 (RUNX family transcription factor 1)
- SMAD3 (SMAD family member 3)
- SMAD4 (SMAD family member 4)
- STAT3 (signal transducer and activator of transcription 3)
- TGFB1 (transforming growth factor beta 1)
- TGFBR1 (transforming growth factor beta receptor 1)
- TNXB (tenascin XB)
